# arylamine N-acetyltransferase activity

Organism: Macaca mulatta
Source: Gene Ontology annotations
Aspect: molecular function
Evidence codes: IBA biological aspect of ancestor; IEA electronic annotation; ISS sequence or structural similarity

Catalysis of the reaction: acetyl-CoA + an arylamine = CoA + an N-acetylarylamine.

Genes annotated directly (3):
- AANAT (aralkylamine N-acetyltransferase): enables, IEA
- NAT1 (N-acetyltransferase 1): enables, IEA; IBA
- NAT2 (N-acetyltransferase 2): enables, IEA; IBA; ISS

Identifier: GO:0004060
Parent terms: is a N-acetyltransferase activity
